Phenotype: Hypodontia
Species: Homo sapiens
Database: Human Phenotype Ontology gene annotations
Description: The absence of five or less teeth from the normal series by a failure to develop.
Identifier: HP:0000668
Synonyms: Failure of development of between one and six teeth
Parent terms: is a Selective tooth agenesis

Genes with this phenotype in their diseases (243):
- AARS1: Non-specific early-onset epileptic encephalopathy (ORPHA:442835, occasional)
- ACD: Dyskeratosis congenita (ORPHA:1775, frequent)
- ACOX1: Peroxisomal acyl-CoA oxidase deficiency (ORPHA:2971, very frequent)
- ACTL6B: Non-specific early-onset epileptic encephalopathy (ORPHA:442835, occasional)
- ADAMTS2: Dermatosparaxis Ehlers-Danlos syndrome (ORPHA:1901, occasional); Ehlers-Danlos syndrome, dermatosparaxis type (OMIM:225410, 1/2)
- ADAMTSL2: Dermatosparaxis Ehlers-Danlos syndrome (ORPHA:1901, occasional)
- AMOTL1: craniofaciocardiohepatic syndrome (OMIM:621192, 2/2)
- AP3B2: Non-specific early-onset epileptic encephalopathy (ORPHA:442835, occasional)
- APC: Cenani-Lenz syndrome (ORPHA:3258, occasional)
- APC2 (APC regulator of Wnt signaling pathway 2): Sotos syndrome (ORPHA:821, very rare)
- ARL6: Bardet-Biedl syndrome 1 (OMIM:209900); Bardet-Biedl syndrome (ORPHA:110, frequent)
- ATP1A2: Non-specific early-onset epileptic encephalopathy (ORPHA:442835, occasional)
- ATP1A3: Non-specific early-onset epileptic encephalopathy (ORPHA:442835, occasional)
- ATP6V1A: Non-specific early-onset epileptic encephalopathy (ORPHA:442835, occasional)
- ATP6V1B2: Zimmermann-Laband syndrome (ORPHA:3473, occasional)
- BAZ1B: Williams syndrome (ORPHA:904, frequent)
- BBIP1: Bardet-Biedl syndrome (ORPHA:110, frequent)
- BBS1 (Bardet-Biedl syndrome 1): Bardet-Biedl syndrome 1 (OMIM:209900); Bardet-Biedl syndrome (ORPHA:110, frequent)
- BBS10 (Bardet-Biedl syndrome 10): Bardet-Biedl syndrome (ORPHA:110, frequent)
- BBS12: Bardet-Biedl syndrome (ORPHA:110, frequent)
- BBS2: Bardet-Biedl syndrome (ORPHA:110, frequent)
- BBS4: Bardet-Biedl syndrome (ORPHA:110, frequent)
- BBS5: Bardet-Biedl syndrome (ORPHA:110, frequent); Bardet-Biedl syndrome 5 (OMIM:615983, 1/1)
- BBS7: Bardet-Biedl syndrome (ORPHA:110, frequent)
- BBS9: Bardet-Biedl syndrome (ORPHA:110, frequent)
- BCL11B: intellectual developmental disorder with speech delay, dysmorphic facies, and t-cell abnormalities (OMIM:618092)
- BUD23 (BUD23 rRNA methyltransferase and ribosome maturation factor): Williams syndrome (ORPHA:904, frequent)
- CACNA1A: Non-specific early-onset epileptic encephalopathy (ORPHA:442835, occasional)
- CACNA1B: Non-specific early-onset epileptic encephalopathy (ORPHA:442835, occasional)
- CACNA2D1: Non-specific early-onset epileptic encephalopathy (ORPHA:442835, occasional)
- CCDC28B: Bardet-Biedl syndrome 1 (OMIM:209900)
- CDH1: blepharocheilodontic syndrome 1 (OMIM:119580)
- CDK19 (cyclin dependent kinase 19): Non-specific early-onset epileptic encephalopathy (ORPHA:442835, occasional)
- CELF2: Non-specific early-onset epileptic encephalopathy (ORPHA:442835, occasional)
- CEP152 (centrosomal protein 152): Seckel syndrome 5 (OMIM:613823, 1/6)
- CEP19: Bardet-Biedl syndrome (ORPHA:110, frequent)
- CEP290: Bardet-Biedl syndrome (ORPHA:110, frequent)
- CEP85L: lissencephaly 10 (OMIM:618873, 1/13)
- CFAP418: Bardet-Biedl syndrome (ORPHA:110, frequent); bardet-biedl syndrome 21 (OMIM:617406)
- CHSY1: Temtamy preaxial brachydactyly syndrome (ORPHA:363417, frequent)
- CKAP2L: Filippi syndrome (OMIM:272440, occasional)
- CLDN1: Neonatal ichthyosis-sclerosing cholangitis syndrome (ORPHA:59303, occasional); neonatal ichthyosis-sclerosing cholangitis syndrome (OMIM:607626, 2/3)
- CLIP2: Williams syndrome (ORPHA:904, frequent)
- CLTC (clathrin heavy chain): Non-specific early-onset epileptic encephalopathy (ORPHA:442835, occasional)
- CNKSR2: Non-specific early-onset epileptic encephalopathy (ORPHA:442835, occasional)
- COL17A1: junctional epidermolysis bullosa, non-Herlitz type (OMIM:226650)
- CPLX1: Wolf-Hirschhorn syndrome (ORPHA:280, very frequent); Wolf-Hirschhorn syndrome (OMIM:194190, frequent)
- CREBBP: Rubinstein-Taybi syndrome due to 16p13.3 microdeletion (ORPHA:353281, occasional); Rubinstein-Taybi syndrome due to CREBBP mutations (ORPHA:353277, occasional)
- CTBP1: Wolf-Hirschhorn syndrome (ORPHA:280, very frequent); Wolf-Hirschhorn syndrome (OMIM:194190, frequent)
- CTC1: Dyskeratosis congenita (ORPHA:1775, frequent)
- CTNNB1: Acrofacial dysostosis, Weyers type (ORPHA:952, very frequent)
- CTSK: pycnodysostosis (OMIM:265800); Pycnodysostosis (ORPHA:763, occasional)
- CYFIP2: Non-specific early-onset epileptic encephalopathy (ORPHA:442835, occasional)
- DALRD3: Non-specific early-onset epileptic encephalopathy (ORPHA:442835, occasional)
- DDX59: orofaciodigital syndrome V (OMIM:174300, 1/3); Orofaciodigital syndrome type 5 (ORPHA:2919, occasional)
- DEPDC5: Non-specific early-onset epileptic encephalopathy (ORPHA:442835, occasional)
- DHDDS: Non-specific early-onset epileptic encephalopathy (ORPHA:442835, occasional)
- DKC1: Dyskeratosis congenita (ORPHA:1775, frequent)
- DNAJC21: bone marrow failure syndrome 3 (OMIM:617052, occasional)
- DNAJC30: Williams syndrome (ORPHA:904, frequent)
- DNM1: Non-specific early-onset epileptic encephalopathy (ORPHA:442835, occasional)
- DVL1: Autosomal dominant Robinow syndrome (ORPHA:3107, occasional)
- DVL3: Autosomal dominant Robinow syndrome (ORPHA:3107, occasional)
- DYNC2LI1: Ellis-Van Creveld syndrome (ORPHA:289, frequent); short-rib thoracic dysplasia 15 with polydactyly (OMIM:617088)
- EDA: X-linked hypohidrotic ectodermal dysplasia (OMIM:305100, 1/1); tooth agenesis, selective, X-linked, 1 (OMIM:313500, 5/5)
- EDAR: ectodermal dysplasia 10A, hypohidrotic/hair/nail type, autosomal dominant (OMIM:129490, 2/10); ectodermal dysplasia 10B, hypohidrotic/hair/tooth type, autosomal recessive (OMIM:224900); Autosomal dominant hypohidrotic ectodermal dysplasia (ORPHA:1810, very frequent)
- EDARADD: ectodermal dysplasia 11A, hypohidrotic/hair/tooth type, autosomal dominant (OMIM:614940, 7/7); ectodermal dysplasia 11B, hypohidrotic/hair/tooth type, autosomal recessive (OMIM:614941, 12/12); ectodermal dysplasia 10A, hypohidrotic/hair/nail type, autosomal dominant (OMIM:129490, 2/10); 2 more
- EEF1A2: Non-specific early-onset epileptic encephalopathy (ORPHA:442835, occasional)
- EIF4H: Williams syndrome (ORPHA:904, frequent)
- ELN: Williams syndrome (ORPHA:904, frequent); Williams-Beuren syndrome (OMIM:194050, frequent)
- EP300: Rubinstein-Taybi syndrome due to EP300 haploinsufficiency (ORPHA:353284, occasional)
- EVC: Ellis-Van Creveld syndrome (ORPHA:289, frequent); Acrofacial dysostosis, Weyers type (ORPHA:952, very frequent); Ellis-van Creveld syndrome (OMIM:225500)
- EVC2 (EvC ciliary complex subunit 2): Ellis-Van Creveld syndrome (ORPHA:289, frequent); Acrofacial dysostosis, Weyers type (ORPHA:952, very frequent); Ellis-van Creveld syndrome (OMIM:225500)
- FBXO28: Non-specific early-onset epileptic encephalopathy (ORPHA:442835, occasional)
- FGD1: Aarskog-Scott syndrome, X-linked (OMIM:305400)
- FGF10: Lacrimoauriculodentodigital syndrome (ORPHA:2363, occasional)
- FGF12: Non-specific early-onset epileptic encephalopathy (ORPHA:442835, occasional)
- FGF3: Deafness with labyrinthine aplasia, microtia, and microdontia (ORPHA:90024, occasional)
- FGFR2: LADD syndrome 1 (OMIM:149730, 2/4); Lacrimoauriculodentodigital syndrome (ORPHA:2363, occasional)
- FGFR3 (fibroblast growth factor receptor 3): lacrimoauriculodentodigital syndrome 2 (OMIM:620192, 4/5); Lacrimoauriculodentodigital syndrome (ORPHA:2363, occasional)
- FGFRL1: Wolf-Hirschhorn syndrome (OMIM:194190, frequent)
- FKBP6: Williams syndrome (ORPHA:904, frequent)
- FLNB: Larsen syndrome (OMIM:150250)
- FOSL2: aplasia cutis-enamel dysplasia syndrome (OMIM:620789, 1/11)
- FOXC1: Axenfeld-Rieger syndrome (ORPHA:782, occasional); Axenfeld-Rieger syndrome type 3 (OMIM:602482)
- FOXG1: Non-specific early-onset epileptic encephalopathy (ORPHA:442835, occasional)
- FZD2: Autosomal dominant Robinow syndrome (ORPHA:3107, occasional)
- FZR1: Non-specific early-onset epileptic encephalopathy (ORPHA:442835, occasional)
- GABBR2: Non-specific early-onset epileptic encephalopathy (ORPHA:442835, occasional)
- GABRA2: Non-specific early-onset epileptic encephalopathy (ORPHA:442835, occasional)
- GABRA5: Non-specific early-onset epileptic encephalopathy (ORPHA:442835, occasional)
- GABRB2: Non-specific early-onset epileptic encephalopathy (ORPHA:442835, occasional)
- GABRG2: Non-specific early-onset epileptic encephalopathy (ORPHA:442835, occasional)
- GDF5: Angel-shaped phalango-epiphyseal dysplasia (ORPHA:63442, frequent)
- GLI1 (GLI family zinc finger 1): Ellis-Van Creveld syndrome (ORPHA:289, frequent)
- GRHL2: nail and teeth abnormalities-marginal palmoplantar keratoderma-oral hyperpigmentation syndrome (OMIM:616029, 6/6)
- GRHL3: van der Woude syndrome 2 (OMIM:606713, 1/27); Van der Woude syndrome (ORPHA:888, occasional)
- GRIN2D: Non-specific early-onset epileptic encephalopathy (ORPHA:442835, occasional)
- GTF2I: Williams syndrome (ORPHA:904, frequent)
- GTF2IRD1: Williams syndrome (ORPHA:904, frequent)
- GTF2IRD2: Williams syndrome (ORPHA:904, frequent)
- HCN1: Non-specific early-onset epileptic encephalopathy (ORPHA:442835, occasional)
- HECTD4: neurodevelopmental disorder with seizures, spasticity, and complete or partial agenesis of the corpus callosum (OMIM:620250, 3/7)
- HMGA2: 12q14 microdeletion syndrome (ORPHA:94063, occasional)
- HSPA9: even-plus syndrome (OMIM:616854)
- IFT122 (intraflagellar transport 122): Cranioectodermal dysplasia (ORPHA:1515, frequent); cranioectodermal dysplasia 1 (OMIM:218330)
- IFT172: Bardet-Biedl syndrome (ORPHA:110, frequent)
- IFT27: Bardet-Biedl syndrome (ORPHA:110, frequent)
- IFT43: Cranioectodermal dysplasia (ORPHA:1515, frequent)
- IFT52: Cranioectodermal dysplasia (ORPHA:1515, frequent)
- IFT74 (intraflagellar transport 74): Bardet-Biedl syndrome (ORPHA:110, frequent)
- IKBKG: immunodeficiency 33 (OMIM:300636, 1/3); ectodermal dysplasia and immunodeficiency 1 (OMIM:300291, 3/3); Incontinentia pigmenti (ORPHA:464, frequent); 1 more
- IRF6: Cleft lip and alveolus (ORPHA:141291, occasional); Isolated cleft lip (ORPHA:199302, very rare); van der Woude syndrome 1 (OMIM:119300, 1/24); 1 more
- IRX5: craniofacial dysplasia - osteopenia syndrome (OMIM:611174, 1/1)
- ITPR3 (inositol 1,4,5-trisphosphate receptor type 3): immunodeficiency 133 (OMIM:621254, 2/4)
- KCNA2: Non-specific early-onset epileptic encephalopathy (ORPHA:442835, occasional)
- KCNB1: Non-specific early-onset epileptic encephalopathy (ORPHA:442835, occasional)
- KCNC2: Non-specific early-onset epileptic encephalopathy (ORPHA:442835, occasional)
- KCNH1: Zimmermann-Laband syndrome (ORPHA:3473, occasional)
- KCNH5: Non-specific early-onset epileptic encephalopathy (ORPHA:442835, occasional)
- KCNN3: Zimmermann-Laband syndrome (ORPHA:3473, occasional)
- KDF1: Autosomal dominant hypohidrotic ectodermal dysplasia (ORPHA:1810, very frequent)
- KDM6A: Kabuki syndrome (ORPHA:2322, frequent); Kabuki syndrome 2 (OMIM:300867, 2/4)
- KDM6B (lysine demethylase 6B): neurodevelopmental disorder with coarse facies and mild distal skeletal abnormalities (OMIM:618505, 1/1)
- KIF1C (kinesin family member 1C): Autosomal spastic paraplegia type 58 (ORPHA:397946, very frequent)
- KMT2A: Wiedemann-Steiner syndrome (OMIM:605130, 1/3)
- KMT2D: Kabuki syndrome (ORPHA:2322, frequent)
- LAMB3: junctional epidermolysis bullosa, non-Herlitz type (OMIM:226650)
- LEMD2: Marbach-Rustad progeroid syndrome (OMIM:619322, 2/2)
- LEMD3: 12q14 microdeletion syndrome (ORPHA:94063, occasional)
- LETM1: Wolf-Hirschhorn syndrome (ORPHA:280, very frequent); Wolf-Hirschhorn syndrome (OMIM:194190, frequent)
- LIMK1: Williams syndrome (ORPHA:904, frequent)
- LMNA: Hutchinson-Gilford progeria syndrome (ORPHA:740, occasional)
- LRP4: Cenani-Lenz syndrome (ORPHA:3258, occasional); Cenani-Lenz syndactyly syndrome (OMIM:212780, 1/10)
- LRP6: Autosomal dominant hypohidrotic ectodermal dysplasia (ORPHA:1810, very frequent)
- LZTFL1: Bardet-Biedl syndrome (ORPHA:110, frequent)
- MBTPS2: Mutilating palmoplantar keratoderma with periorificial keratotic plaques (ORPHA:659, frequent)
- MDGA2: Non-specific early-onset epileptic encephalopathy (ORPHA:442835, occasional)
- METTL27: Williams syndrome (ORPHA:904, frequent)
- MID1: Opitz GBBB syndrome (ORPHA:2745, very rare)
- MKKS: Bardet-Biedl syndrome (ORPHA:110, frequent)
- MKS1: Bardet-Biedl syndrome (ORPHA:110, frequent)
- MLXIPL: Williams-Beuren syndrome (OMIM:194050, frequent)
- MSX1 (msh homeobox 1): Cleft lip and alveolus (ORPHA:141291, occasional); tooth agenesis, selective, 1 (OMIM:106600); Isolated cleft lip (ORPHA:199302, very rare); 1 more
- MTX2: mandibuloacral dysplasia progeroid syndrome (OMIM:619127, 1/7)
- NCF1: Williams syndrome (ORPHA:904, frequent)
- NECAP1: Non-specific early-onset epileptic encephalopathy (ORPHA:442835, occasional)
- NECTIN1 (nectin cell adhesion molecule 1): Cleft lip and alveolus (ORPHA:141291, occasional); Isolated cleft lip (ORPHA:199302, very rare); Cleft lip/palate-ectodermal dysplasia syndrome (ORPHA:3253, occasional); 1 more
- NELFA: Wolf-Hirschhorn syndrome (ORPHA:280, very frequent)
- NFKBIA: ectodermal dysplasia and immunodeficiency 2 (OMIM:612132)
- NHP2 (NHP2 ribonucleoprotein): Dyskeratosis congenita (ORPHA:1775, frequent)
- NKX2-1: Brain-lung-thyroid syndrome (ORPHA:209905, very rare)
- NKX6-2: spastic ataxia 8, autosomal recessive, with hypomyelinating leukodystrophy (OMIM:617560, 1/7)
- NOP10: Dyskeratosis congenita (ORPHA:1775, frequent)
- NPHP1: Bardet-Biedl syndrome (ORPHA:110, frequent)
- NPM1: Dyskeratosis congenita (ORPHA:1775, frequent)
- NSD1: Sotos syndrome (ORPHA:821, very rare); Sotos syndrome (OMIM:117550, 7/8)
- NSD2: Wolf-Hirschhorn syndrome (ORPHA:280, very frequent); Wolf-Hirschhorn syndrome (OMIM:194190, frequent)
- NTRK2: Non-specific early-onset epileptic encephalopathy (ORPHA:442835, occasional)
- NUS1 (NUS1 dehydrodolichyl diphosphate synthase subunit): Non-specific early-onset epileptic encephalopathy (ORPHA:442835, occasional)
- NXN: Autosomal recessive Robinow syndrome (ORPHA:1507, occasional)
- OFD1 (OFD1 centriole and centriolar satellite protein): Orofaciodigital syndrome type 1 (ORPHA:2750, frequent)
- OTUD5: multiple congenital anomalies-neurodevelopmental syndrome, X-linked (OMIM:301056, 3/10)
- PACS2 (phosphofurin acidic cluster sorting protein 2): Non-specific early-onset epileptic encephalopathy (ORPHA:442835, occasional)
- PARN: Dyskeratosis congenita (ORPHA:1775, frequent)
- PARS2: Non-specific early-onset epileptic encephalopathy (ORPHA:442835, occasional)
- PERP: Mutilating palmoplantar keratoderma with periorificial keratotic plaques (ORPHA:659, frequent)
- PIGG: Wolf-Hirschhorn syndrome (ORPHA:280, very frequent)
- PIGL: CHIME syndrome (ORPHA:3474, very frequent)
- PIK3R1: SHORT syndrome (OMIM:269880)
- PITX2: Axenfeld-Rieger syndrome (ORPHA:782, occasional); Axenfeld-Rieger syndrome type 1 (OMIM:180500)
- POLR1A: acrofacial dysostosis Cincinnati type (OMIM:616462, 2/7)
- POLR1C (RNA polymerase I and III subunit C): Hypomyelination-hypogonadotropic hypogonadism-hypodontia syndrome (ORPHA:88637, very frequent)
- POLR3A: Hypomyelination-hypogonadotropic hypogonadism-hypodontia syndrome (ORPHA:88637, very frequent); Wiedemann-Rautenstrauch syndrome (OMIM:264090); Tremor-ataxia-central hypomyelination syndrome (ORPHA:447896, frequent); 2 more
- POLR3B: Hypomyelination-hypogonadotropic hypogonadism-hypodontia syndrome (ORPHA:88637, very frequent); leukodystrophy, hypomyelinating, 7, with or without oligodontia and/or hypogonadotropic hypogonadism (OMIM:607694, 15/19)
- POLR3K: leukodystrophy, hypomyelinating, 21 (OMIM:619310, 1/2)
- POP1: anauxetic dysplasia 2 (OMIM:617396, occasional)
- PORCN (porcupine O-acyltransferase): focal dermal hypoplasia (OMIM:305600); Focal dermal hypoplasia (ORPHA:2092, frequent)
- PPP2R3C: gonadal dysgenesis, dysmorphic facies, retinal dystrophy, and myopathy (OMIM:618419, 4/4)
- PPP3CA: Non-specific early-onset epileptic encephalopathy (ORPHA:442835, occasional)
- PRKACA: Ellis-Van Creveld syndrome (ORPHA:289, frequent)
- PRKACB: Ellis-Van Creveld syndrome (ORPHA:289, frequent); cardioacrofacial dysplasia 2 (OMIM:619143, 2/4)
- PRKAR1A: Acrodysostosis 1 with or without hormone resistance (OMIM:101800)
- PTBP1: STAD syndrome (OMIM:621495, 1/1)
- PTH1R: primary failure of tooth eruption (OMIM:125350)
- PUS7: intellectual developmental disorder with abnormal behavior, microcephaly, and short stature (OMIM:618342, 2/5)
- RBM28: ANE syndrome (ORPHA:157954, frequent); ANE syndrome (OMIM:612079, 3/5)
- RFC2: Williams syndrome (ORPHA:904, frequent)
- RMRP: anauxetic dysplasia 1 (OMIM:607095)
- RNF13: RNF13-related severe early-onset epileptic encephalopathy (ORPHA:544503, occasional)
- ROR2: Autosomal recessive Robinow syndrome (ORPHA:1507, occasional)
- RPS6KA3: Coffin-Lowry syndrome (OMIM:303600); Coffin-Lowry syndrome (ORPHA:192, very frequent)
- RTEL1: Dyskeratosis congenita (ORPHA:1775, frequent)
- SCAPER: Bardet-Biedl syndrome (ORPHA:110, frequent)
- SCLT1: Bardet-Biedl syndrome (ORPHA:110, frequent)
- SCN1A (sodium voltage-gated channel alpha subunit 1): Non-specific early-onset epileptic encephalopathy (ORPHA:442835, occasional)
- SCN3A: Non-specific early-onset epileptic encephalopathy (ORPHA:442835, occasional)
- SCN8A: Non-specific early-onset epileptic encephalopathy (ORPHA:442835, occasional)
- SCNM1: orofaciodigital syndrome 19 (OMIM:620107, 3/4)
- SCUBE3: short stature, facial dysmorphism, and skeletal anomalies with or without cardiac anomalies 2 (OMIM:619184, 2/15)
- SDCCAG8 (SHH signaling and ciliogenesis regulator SDCCAG8): Bardet-Biedl syndrome (ORPHA:110, frequent)
- SLC13A5: Non-specific early-onset epileptic encephalopathy (ORPHA:442835, occasional); developmental and epileptic encephalopathy, 25 (OMIM:615905)
- SLC1A2 (solute carrier family 1 member 2): Non-specific early-onset epileptic encephalopathy (ORPHA:442835, occasional)
- SLC38A3 (solute carrier family 38 member 3): Non-specific early-onset epileptic encephalopathy (ORPHA:442835, occasional)
- SLC39A13: Ehlers-Danlos syndrome, spondylodysplastic type, 3 (OMIM:612350)
- SMARCAL1: Schimke immuno-osseous dysplasia (ORPHA:1830, occasional)
- SMG8: Alzahrani-Kuwahara syndrome (OMIM:619268, 1/9)
- STX1A: Williams syndrome (ORPHA:904, frequent)
- SYNGAP1 (synaptic Ras GTPase activating protein 1): Non-specific early-onset epileptic encephalopathy (ORPHA:442835, occasional)
- SYNJ1: Non-specific early-onset epileptic encephalopathy (ORPHA:442835, occasional)
- SZT2: Non-specific early-onset epileptic encephalopathy (ORPHA:442835, occasional)
- TAF11: Isolated cleft lip (ORPHA:199302, very rare)
- TBL2: Williams syndrome (ORPHA:904, frequent)
- TBX3: Ulnar-mammary syndrome (ORPHA:3138, occasional); ulnar-mammary syndrome (OMIM:181450)
- TERC: Dyskeratosis congenita (ORPHA:1775, frequent)
- TERT: Dyskeratosis congenita (ORPHA:1775, frequent)
- TINF2: Dyskeratosis congenita (ORPHA:1775, frequent)
- TMEM270: Williams syndrome (ORPHA:904, frequent)
- TP63: Cleft lip and alveolus (ORPHA:141291, occasional); Isolated cleft lip (ORPHA:199302, very rare); ADULT syndrome (OMIM:103285); 4 more
- TRAF6 (TNF receptor associated factor 6): Autosomal dominant hypohidrotic ectodermal dysplasia (ORPHA:1810, very frequent)
- TRAK1: Non-specific early-onset epileptic encephalopathy (ORPHA:442835, occasional)
- TRIM32: Bardet-Biedl syndrome (ORPHA:110, frequent)
- TRIM37: mulibrey nanism (OMIM:253250)
- TRPV3: Mutilating palmoplantar keratoderma with periorificial keratotic plaques (ORPHA:659, frequent)
- TSPEAR: ectodermal dysplasia 14, hair/tooth type with or without hypohidrosis (OMIM:618180, 5/5)
- TTC8: Bardet-Biedl syndrome (ORPHA:110, frequent)
- TWIST2: Barber-Say syndrome (OMIM:209885, 1/12)
- TYMS: Dyskeratosis congenita (ORPHA:1775, frequent)
- UBA5: Non-specific early-onset epileptic encephalopathy (ORPHA:442835, occasional)
- UBE3C: neurodevelopmental disorder with absent speech and movement and behavioral abnormalities (OMIM:620270, 3/3)
- UFSP2 (UFM1 specific peptidase 2): Non-specific early-onset epileptic encephalopathy (ORPHA:442835, occasional)
- USB1: Dyskeratosis congenita (ORPHA:1775, frequent)
- VPS37D: Williams syndrome (ORPHA:904, frequent)
- WDPCP: Bardet-Biedl syndrome (ORPHA:110, frequent)
- WDR19: Cranioectodermal dysplasia (ORPHA:1515, frequent)
- WDR35: Cranioectodermal dysplasia (ORPHA:1515, frequent)
- WHCR (Wolf-Hirschhorn syndrome): Wolf-Hirschhorn syndrome (OMIM:194190, frequent)
- WNT10A: odonto-onycho-dermal dysplasia (OMIM:257980); Schöpf-Schulz-Passarge syndrome (ORPHA:50944, frequent); Schopf-Schulz-Passarge syndrome (OMIM:224750, 1/1)
- WNT5A: Autosomal dominant Robinow syndrome (ORPHA:3107, occasional)
- WRAP53: Dyskeratosis congenita (ORPHA:1775, frequent)
- XYLT1 (xylosyltransferase 1): Desbuquois dysplasia 2 (OMIM:615777)
- YWHAG: Non-specific early-onset epileptic encephalopathy (ORPHA:442835, occasional)
- ZMPSTE24: Hutchinson-Gilford progeria syndrome (ORPHA:740, occasional)

Genes in whose patients this phenotype was looked for and not seen (2):
- IFT140 (intraflagellar transport 140): Cranioectodermal dysplasia 5 (OMIM:621180, 0/1)
- POLR3B : leukodystrophy, hypomyelinating, 8, with or without oligodontia and/or hypogonadotropic hypogonadism (OMIM:614381, 0/4)
